Organism: Homo sapiens
Source: miEAA, GO Annotations indirect mature

microRNAs (30):
- hsa-miR-1252-5p
- hsa-miR-128-1-5p
- hsa-miR-128-2-5p
- hsa-miR-143-3p
- hsa-miR-146a-5p
- hsa-miR-146b-5p
- hsa-miR-185-5p
- hsa-miR-197-5p
- hsa-miR-3132
- hsa-miR-3529-5p
- hsa-miR-379-5p
- hsa-miR-3919
- hsa-miR-4306
- hsa-miR-4644
- hsa-miR-4722-5p
- hsa-miR-4770
- hsa-miR-4773
- hsa-miR-4781-5p
- hsa-miR-4787-5p
- hsa-miR-4795-5p
- hsa-miR-5192
- hsa-miR-589-5p
- hsa-miR-6088
- hsa-miR-6502-3p
- hsa-miR-6721-5p
- hsa-miR-6770-5p
- hsa-miR-6781-5p
- hsa-miR-6835-5p
- hsa-miR-7153-5p
- hsa-miR-744-5p

microRNA set: 3-hydroxyanthranilate 3,4-dioxygenase activity (GO:0000334)
